PMC7934233-13059 2021 2293 MOESM8 ESM.xlsx-Fibroblast TEAD2-gene TEAD2
Homo sapiens, Enrichr library Rummagene transcription factors

Study: PMC7934233
Set type: gene sets mined from supplementary tables of open-access papers
Resource: https://rummagene.com/

Genes (216):
PSMG1, NIFK, PSG8, PYCR3, PMM2, CYBA, NOMO3, POLR2J2, TIMM10, PPP1R26, SIRAL2, DET1, NSA2, KHSRP, MICB, ABHD17B, SUGCT, MRPS27, EEF2, FRMD8P1, GADD45A, HRH1, ARHGDIB, GLG1, LRRC15,
DNAAF11, ZDHHC4, PSG7, CEACAM5, ACIN1, CRIPT, NT5C3B, CNN3, MOCS3, SGSH, CYTH1, MT2A, ABITRAM, AGO2, CCDC97, GPR153, UBFD1, RNF167, TFDP1, LY6E, PTGES3L-AARSD1, OBSL1, INO80D, EIF5A, ZDHHC17,
MYO1F, ANKRD28, PTPA, TMEM80, NOMO2, IFT74, POLH, TOMM7, PSG4, CSTF3, ZNF592, GBP3, FOXK1, ASAP2, STEAP1B, CHAF1A, EIPR1, ITPA, GREM1, NMT2, GPC6, MT1X, CAPG, CHID1, PSG6,
PSG9, CTSB, SMARCAL1, ANAPC13, TAPT1, CLIC3, MYH9, BAG1, PGD, NIPAL3, DPP8, EHBP1L1, PARN, AMN1, ZSWIM9, PPP2R5D, PRRT3, HNRNPUL1, GPX7, PLAAT3, HOMER3, POSTN, CEACAM1, PGAM4, SLC25A1,
TTC39C, PHF10, SLC16A4, TMEM33, NUDT2, MARK4, PSG3, GET1, CHMP2A, HMGB2, PPP3CC, EIF2B5, KDELR2, FIBCD1, TNS3, PHYKPL, MLF2, ERCC5, KMT5C, ADCY3, TFDP3, DDHD1, RRM2, HILPDA, SPC25,
ADAT1, PTN, PM20D2, BOK, CMTM7, PPP1R3D, HUS1, MAST4, EIF5AL1, MICA, MFSD6, FRMD8, CPNE1, U2AF1, HAUS8, PFDN5, RRS1, HMBOX1, ATMIN, TMEM185B, CCT8, COA6, SLC7A8, BBS9, NHP2,
PARP10, CEACAM6, NQO2, POLR2J, NDUFB7, SLC49A3, STRN, YWHAG, LUC7L, GSTT1, PABPC4, GCNT1, CFD, TALDO1, EFCAB14, RAD51, SIAE, ZNF654, NUDCD3, CFAP97, MTMR10, CEACAM7, PSG1, EED, SYMPK,
BNC2, NDFIP2, COMP, TAF1B, AARSD1, CPE, LY6G5C, TEAD1, SH3D19, ACP5, NDUFV3, BAK1, GSTM3, CEP162, AFF1, HPF1, GBP2, TNS2, METTL27, RNF126, TMEM255B, MAGI3, MACROH2A2, CDC42, TEX264,
BCL2L13, CIT, LXN, SEMA3A, PGAM1, POLR2J3, ELP5, IL15, LEPROT, STEAP1, GBP1, NOMO1, PLBD2, CBX4, BICRA, CLPB
